# MP:0001130 abnormal ovarian folliculogenesis

Organism: Mus musculus
Source: Enrichr library MGI Mammalian Phenotype 2017
Set type: genes associated with a phenotype

Genes (30):
Ahr, Apc, Bax, Bcl2l1, Bmp15, Ccnd2, Cdkn1b, Csf1, Cyp27b1, Eef2k, Esr1, Fancg, Figla, Foxo3, Fshr, Irs2, Kit, Kitl, Lep, Lfng, Mlh1, Otx1, Ggt1, Prdm9, Sh2b1,
Sox3, Star, Ube3a, Zp1, Zp3
